Monkeypox virus Zaire-96-I-16 B3R (gene: B3R)
Homo sapiens, Enrichr library Virus-Host PPI P-HIPSTer 2020

Set type: human proteins that interact, or are predicted to interact, with a virus or viral protein
Resource: http://phipster.org/

Genes (181):
PIK3R1, CSNK2A2, HSPA5, BAG3, IRS1, COBL, CSNK2A1, MINK1, TARS1, LILRB1, PNCK, GSK3B, SIRT1, ITGA4, PRKCB, MMS19, BRAF, PSKH2, CTDP1, YWHAE, BMX, PRKY, PAK1, PSMD4, YWHAZ,
GSK3A, SUMO1, ERBB3, CSNK1E, TTBK1, PAK2, MYC, PSKH1, ABL1, BMPR2, TBCK, TTN, MAP3K4, RAF1, FN1, ESR1, PRKCI, BARD1, ITK, GRK4, SSH2, ARRB2, PKN3, CDKL2, SRPK1,
TSSK6, PRKCA, CCNA1, MAPKAPK5, NOTCH1, RPL27A, MARK3, BCR, GLIS3, CALM1, ULK1, STK25, PRKCD, TAOK1, ACVR1C, SRC, CSK, CTNNB1, PHKG2, GRB2, MAPKAPK2, CSNK2A3, STK11, CSNK1A1, ATP1B1,
CUL3, ARHGAP32, STAT3, PRKACA, CSNK1G1, CDK2, RPS6KB1, RPS6KA3, VCP, CCND3, RAD23B, CCNG1, LRRK2, MSN, TEX14, PFAS, RIPK1, MAPK8IP1, PRKCQ, ELAVL1, SUMO2, CCND1, TRIB3, HIPK1, GRK2,
SQSTM1, RECQL4, FGFR2, HSPA4, MAPK15, MEF2A, ILK, PRKX, MAPK8IP3, IRS4, MAPK14, MKNK2, CDKN2A, PRKAA1, UBC, CSNK1D, LATS1, MAP3K3, CCNA2, APP, HSP90AB1, CDK1, EGFR, PRKACB, NPM1,
TESK2, BTK, PDPK1, CCNB1, STK32B, TGFBR1, DCLK1, CSNK1G2, MAP3K10, HSPA8, PSMD1, VRK2, EZR, RPS6KA4, CCNE1, ADRB2, HNRNPA2B1, EIF4A3, BRCA1, PDPK2P, STK3, DAPK1, MAP2K3, PLS3, CAMKK2,
IRS2, PKM, CSNK1G3, MAP4K1, S100A9, TRIM28, CDK4, CDK11B, HSP90AA1, MAK, CDK9, MAP2K1, MAP3K5, NDUFA9, STAT1, PAK4, EP300, TNK1, MAPK3, PLK1, LYN, MAPK1, NEK10, CUL1, DDX3X,
TP53, RUNX1T1, VARS1, TSSK2, HDAC1, NEK3
